Organism: Mus musculus
Source: Gene Ontology annotations
Aspect: biological process
Evidence codes: IDA direct assay; IEA electronic annotation; ISO sequence orthology

Genes annotated directly (4):
- Cmas (cytidine monophospho-N-acetylneuraminic acid synthetase): acts upstream of or within, ISO PMID:11602804 | involved in, IDA PMID:11479279; IDA PMID:11893746; IDA PMID:9689047; ISO
- Gne (glucosamine (UDP-N-acetyl)-2-epimerase/N-acetylmannosamine kinase): involved in, IEA; ISO
- Nanp (N-acetylneuraminic acid phosphatase): involved in, IEA; ISO
- Nans (N-acetylneuraminic acid synthase (sialic acid synthase)): involved in, IEA; ISO

GO term: CMP-N-acetylneuraminate biosynthetic process
The chemical reactions and pathways resulting in the formation of CMP-N-acetylneuraminate, a substance composed of 5-(acetylamino)-3,5-dideoxy-D-glycero-D-galacto-non-3-ulosonic acid in glycosidic linkage with cytidine monophosphate.
Identifier: GO:0006055
Synonyms: CMP-N-acetylneuraminate anabolism; CMP-N-acetylneuraminate biosynthesis; CMP-N-acetylneuraminate formation; CMP-N-acetylneuraminate synthesis
Parent terms: is a nucleotide-sugar biosynthetic process; is a CMP-N-acetylneuraminate metabolic process
